# GO0003157 endocardium development

Organism: Rattus norvegicus
Source: miEAA, miRWalk GO mature

microRNAs (1):
rno-miR-34a-5p
